# Soft skin

Organism: Homo sapiens
Source: Enrichr library DisGeNET
Set type: genes associated with a disease
Resource: https://www.disgenet.org

Genes (19):
COL3A1, COL5A2, FKBP14, C1R, COL1A1, EFEMP2, ATP7A, SPARC, PRDM5, COL1A2, ZNF469, MLXIPL, TNXB, KIF22, EDA, PAX2, COL5A1, PLOD1, ELN
